Disease: hemochromatosis type 4
Species: Homo sapiens
Database: Alliance of Genome Resources disease annotations
Description: A hemochromatosis that has material basis in heterozygous mutation in the SLC40A1 gene on chromosome 2q32.
Identifier: DOID:0111028
Synonyms: autosomal dominant hereditary hemochromatosis; ferroportin disease; hemochromatosis, autosomal dominant; hemochromatosis due to defect in ferroportin; HFE4
Parent terms: is a hemochromatosis
Evidence codes: IAGP association of genotype and phenotype; IEA electronic annotation

Associated genes (1):
- SLC40A1 (solute carrier family 40 member 1): implicated via orthology, IEA based on Slc40a1 (Mmu) | implicated, IAGP
